Organism: Homo sapiens
Source: Harmonizome dataset Sanger Dependency Map Cancer Cell Line Proteomics
Set type: cell line
Association: gene-cell line associations by differential expression of genes across cell lines
Measurement: protein expression by mass spectrometry

Higher abundance (98):
- ABCC6 (ATP binding cassette subfamily C member 6)
- ACSL1 (acyl-CoA synthetase long chain family member 1)
- ARL2 (ARF like GTPase 2)
- ATF7IP (activating transcription factor 7 interacting protein)
- BSG (basigin (Ok blood group))
- CD58 (CD58 molecule)
- CEPT1 (choline/ethanolamine phosphotransferase 1)
- CHD1L (chromodomain helicase DNA binding protein 1 like)
- CLCC1 (chloride channel CLIC like 1)
- DCTN1 (dynactin subunit 1)
- DHODH (dihydroorotate dehydrogenase (quinone))
- EMID1 (EMI domain containing 1)
- EXO1 (exonuclease 1)
- FAR1 (fatty acyl-CoA reductase 1)
- FGB (fibrinogen beta chain)
- FKBP8 (FKBP prolyl isomerase 8)
- FNBP1L (formin binding protein 1 like)
- GGCX (gamma-glutamyl carboxylase)
- GLG1 (golgi glycoprotein 1)
- GM2A (ganglioside GM2 activator)
- GNAI3 (G protein subunit alpha i3)
- GNG5 (G protein subunit gamma 5)
- GSTM2 (glutathione S-transferase mu 2)
- GTPBP1 (GTP binding protein 1)
- HNRNPC (heterogeneous nuclear ribonucleoprotein C)
- ITGA2 (integrin subunit alpha 2)
- ITGA6 (integrin subunit alpha 6)
- ITGB1 (integrin subunit beta 1)
- ITGB4 (integrin subunit beta 4)
- KATNA1 (katanin catalytic subunit A1)
- KIF11 (kinesin family member 11)
- KNG1 (kininogen 1)
- KRT15 (keratin 15)
- LAMA3 (laminin subunit alpha 3)
- LAMB2 (laminin subunit beta 2)
- LAMC2 (laminin subunit gamma 2)
- LEMD3 (LEM domain containing 3)
- LMNB2 (lamin B2)
- LOC101928860
- LOC105377329 (uncharacterized LOC105377329)
- LRP1 (LDL receptor related protein 1)
- LSG1 (large 60S subunit nuclear export GTPase 1)
- LYPLAL1 (lysophospholipase like 1)
- MEAF6 (MYST/Esa1 associated factor 6)
- MRPL11 (mitochondrial ribosomal protein L11)
- MTR (5-methyltetrahydrofolate-homocysteine methyltransferase)
- MVD (mevalonate diphosphate decarboxylase)
- NCS1 (neuronal calcium sensor 1)
- NEO1 (neogenin 1)
- NPTN (neuroplastin)
- NRAS (NRAS proto-oncogene, GTPase)
- PAFAH1B1 (platelet activating factor acetylhydrolase 1b regulatory subunit 1)
- PARVB (parvin beta)
- PGP (phosphoglycolate phosphatase)
- PI4KB (phosphatidylinositol 4-kinase beta)
- PLCG1 (phospholipase C gamma 1)
- PLEC (plectin)
- POLA1 (DNA polymerase alpha 1, catalytic subunit)
- PTGFRN (prostaglandin F2 receptor inhibitor)
- PTPN1 (protein tyrosine phosphatase non-receptor type 1)
- RAB15 (RAB15, member RAS oncogene family)
- RAB1B (RAB1B, member RAS oncogene family)
- RAB1C (RAB1C, member RAS oncogene family (pseudogene))
- RAB33B (RAB33B, member RAS oncogene family)
- RABGAP1 (RAB GTPase activating protein 1)
- RAD18 (RAD18 E3 ubiquitin protein ligase)
- RALYL (RALY RNA binding protein like)
- RAP1A (RAP1A, member of RAS oncogene family)
- RNF20 (ring finger protein 20)
- RPTOR (regulatory associated protein of MTOR complex 1)
- RRM2 (ribonucleotide reductase regulatory subunit M2)
- SASS6 (SAS-6 centriolar assembly protein)
- SDC4 (syndecan 4)
- SEMA4B (semaphorin 4B)
- SIPA1 (signal-induced proliferation-associated 1)
- SLC16A1 (solute carrier family 16 member 1)
- SLC34A2 (solute carrier family 34 member 2)
- SLC38A10 (solute carrier family 38 member 10)
- SLN (sarcolipin)
- SMC5 (structural maintenance of chromosomes 5)
- SNAP23 (synaptosome associated protein 23)
- SOD1 (superoxide dismutase 1)
- SORT1 (sortilin 1)
- SRGAP2 (SLIT-ROBO Rho GTPase activating protein 2)
- SRSF10 (serine and arginine rich splicing factor 10)
- STX6 (syntaxin 6)
- SUMF1 (sulfatase modifying factor 1)
- SWAP70 (switching B cell complex subunit SWAP70)
- TBC1D15 (TBC1 domain family member 15)
- TIMELESS (timeless circadian regulator)
- TM7SF3 (transmembrane 7 superfamily member 3)
- TPBG (trophoblast glycoprotein)
- TSR1 (TSR1 ribosome maturation factor)
- WDR13 (WD repeat domain 13)
- XPO7 (exportin 7)
- ZBTB7A (zinc finger and BTB domain containing 7A)
- ZNF692 (zinc finger protein 692)
- ZWILCH (zwilch kinetochore protein)

Lower abundance (100):
ABCE1, ACTA2, AIMP1, AIMP2, ANXA7, APEH, API5, APRT, ARCN1, ARF5, ARHGDIA, ATP1A2, BTF3L4, BZW2, C19orf53, CC2D1B, CDK1, CHDH, CHMP4B, CIT, CKAP5, COPA, COPB2, COPE, COPZ1,
COQ8B, CUL1, DCTN3, DDX6, DNM2, DNPH1, EEF1G, EIF2AK2, EIF2S1, EIF2S2, EIF3A, EIF3B, EIF3D, EIF3E, EIF3F, EIF3K, EIF4G2, EIF4H, EPS15L1, ETF1, FARSA, FARSB, FHOD1, FKBP3, FLJ31662,
GDI2, GPD1L, GPHN, GSPT1, HNRNPA1, INTS2, IRF2BP2, KCP, LARP1, LOC100129924, LOC105371474, LOC105374685, LRBA, LRRC47, MAP2K1, MED14, MEMO1, METAP1, MRPS6, NACA2, NANS, NAP1L4, NIT2, NOA1, OLA1,
PABPC4, PAFAH1B2, PAG1, PAK4, PPM1B, PRDX6, PRRC2A, RAB28P1, RPL36AL, RPL5, RSU1, SAR1A, SENP3, SERPINB6, SPAG1, TALDO1, TNPO1, TRAPPC5, UBA1, UBXN1, USP14, VPS35, WDR70, XPO1, YBX1

Gene set: KU-19-19
cell line derived from Bladder Carcinoma Tumour (Cell Model Passports, SIDM01033)
Link: https://cellmodelpassports.sanger.ac.uk/passports/SIDM01033
